Organism: Homo sapiens
Source: GenCC gene-disease validity submissions

Genes (1):
- TRHR (thyrotropin releasing hormone receptor): supportive (autosomal recessive, Orphanet) PMID:20537182 PMID:22851492

Disease: resistance to thyrotropin-releasing hormone syndrome
Identifier: MONDO:0020503
